GO0010894 negative regulation of steroid biosynthetic process
Rattus norvegicus, miEAA, miRWalk GO mature

microRNAs (3):
- rno-miR-29a-3p
- rno-miR-29c-3p
- rno-miR-29b-3p
